Gene set: tacr1
Organism: Homo sapiens
Source: Harmonizome dataset GeneRIF Biological Term Annotations
Set type: biological term
Association: gene-biological term associations from literature-supported statements describing functions of genes
Measurement: association by literature curation
tachykinin receptor 1. This gene belongs to a gene family of tachykinin receptors. These tachykinin receptors are characterized by interactions with G proteins and contain seven hydrophobic transmembrane regions. This gene encodes the receptor for the tachykinin substance P, also referred to as neurokinin 1. The encoded protein is also involved in the mediation of phosphatidylinositol metabolism of substance P. [provided by RefSeq, Sep 2008] (NCBI Entrez Gene Database, 6869)

Genes (4):
- TAC1 (tachykinin precursor 1)
- TACR1 (tachykinin receptor 1)
- TACR2 (tachykinin receptor 2)
- TACR3 (tachykinin receptor 3)
